Organism: Homo sapiens
Source: Harmonizome dataset Pathway Commons Protein-Protein Interactions
Set type: interacting protein
Association: protein-protein associations from low-throughput or high-throughput protein-protein interaction data
Measurement: association by data aggregation

Genes (31):
- SLC27A4 (solute carrier family 27 member 4)
- GSPT1 (G1 to S phase transition 1)
- SEH1L (SEH1 like nucleoporin)
- TSC2 (TSC complex subunit 2)
- PTOV1 (PTOV1 extended AT-hook containing adaptor protein)
- DZIP3 (DAZ interacting zinc finger protein 3)
- GABARAPL1 (GABA type A receptor associated protein like 1)
- PRKDC (protein kinase, DNA-activated, catalytic subunit)
- AMBRA1 (autophagy and beclin 1 regulator 1)
- RUBCN (rubicon autophagy regulator)
- PIK3C3 (phosphatidylinositol 3-kinase catalytic subunit type 3)
- MAP1LC3A (microtubule associated protein 1 light chain 3 alpha)
- TSC1 (TSC complex subunit 1)
- RUBCNL (rubicon like autophagy enhancer)
- NRF1 (nuclear respiratory factor 1)
- APP (amyloid beta precursor protein)
- BECN1 (beclin 1)
- ZWINT (ZW10 interacting kinetochore protein)
- IKBKG (inhibitor of nuclear factor kappa B kinase regulatory subunit gamma)
- SMC1A (structural maintenance of chromosomes 1A)
- TP53BP2 (tumor protein p53 binding protein 2)
- NRBF2 (nuclear receptor binding factor 2)
- NEDD4 (NEDD4 E3 ubiquitin protein ligase)
- ATG14 (autophagy related 14)
- UBC (ubiquitin C)
- NEDD4L (NEDD4 like E3 ubiquitin protein ligase)
- SMC3 (structural maintenance of chromosomes 3)
- TRABD (TraB domain containing)
- UVRAG (UV radiation resistance associated)
- PIK3R4 (phosphoinositide-3-kinase regulatory subunit 4)
- AFG3L2 (AFG3 like matrix AAA peptidase subunit 2)

Gene set: TBC1D7
TBC1 domain family, member 7. This gene encodes a member of the TBC-domain containing protein family. The encoded protein functions as a subunit of the tuberous sclerosis TSC1-TSC2 complex which plays a role in the regulation of cellular growth and differentiation. Mutations in this gene have been associated with autosomal recessive megalencephaly. Alternative splicing results in multiple transcript variants. [provided by RefSeq, Dec 2013] (NCBI Entrez Gene Database, 51256)
Link: http://www.ncbi.nlm.nih.gov/gene/51256
